Structure: ventral telencephalon
Species: Danio rerio
Database: Alliance of Genome Resources curated wild-type expression
Description: Brain structure which is the ventral part of the telencephalon and is consists of periventricular nuclei surrounding the unpaired median ventricle and those which have migrated away from the ependyma. From Neuroanatomy of the Zebrafish Brain.
Identifier: ZFA:0000304
Synonyms: area ventralis telencephali; subpallium
Parent terms: is a anatomical entity; is a multi-tissue structure; part of telencephalon
Child terms with annotated genes: periventricular nucleus of ventral telencephalon (94); peripheral nucleus of ventral telencephalon (48)
Aspect: zebrafish anatomy

Genes expressed here (186):
- kcnn1a: (Hatching:Long-pec, RNA in situ) PMID:33728688
- tenm3: (Larval:Protruding-mouth, RNA in situ) PMID:30914911
- fgf19: (Segmentation:20-25 somites, RNA in situ) PMID:16256099; (Pharyngula:Prim-5, RNA in situ) PMID:16256099
- her2: (Segmentation:5-9 somites, RNA in situ) PMID:25446033
- sp8b (sp8 transcription factor b): (Pharyngula:Prim-25, RNA in situ) PMID:38850245
- sox1b: (Pharyngula:Prim-5, RNA in situ) PMID:30760481
- gria2a: (Larval:Protruding-mouth, RNA in situ) PMID:18224707; (Hatching:Long-pec, RNA in situ) PMID:18224707
- gbx1: (Pharyngula:Prim-25, RNA in situ) PMID:29289755; (Adult, RNA in situ) PMID:25556858; 1 more
- id2a: (Hatching:Long-pec, RNA in situ) PMID:16252281; (Adult, RNA in situ) PMID:26107416
- foxj1a (forkhead box J1a): (Adult, RNA in situ) PMID:34610312; (Adult, RNA in situ) PMID:25556858
- slc17a6a: (Adult, RNA in situ) PMID:25145867
- gabra4: (Hatching:Long-pec, RNA in situ) PMID:29702678
- ucn1: (Larval:Protruding-mouth, RNA in situ) PMID:20533356; (Adult, RNA in situ) PMID:17436299; 1 more
- grm1a: (Larval:Day 5, RNA in situ) PMID:23047810; (Adult, RNA in situ) PMID:23047810; 1 more
- syn3: (Pharyngula:Prim-15, RNA in situ) PMID:25239370; (Larval:Protruding-mouth, RNA in situ) PMID:25239370
- cxcl12a: (Adult, RNA in situ) PMID:21031556
- st8sia4: (Adult, RNA in situ) PMID:18095350
- nr4a3: (Larval:Protruding-mouth, RNA in situ) PMID:18822380
- fzd8b: (Segmentation:10-13 somites, RNA in situ) PMID:17592114
- septin12: (Hatching:Long-pec, RNA in situ) PMID:39672481
- gfod1 (Gfo/Idh/MocA-like oxidoreductase domain containing 1): (Larval:Protruding-mouth, RNA in situ) PMID:32197942; (Hatching:Long-pec, RNA in situ) PMID:32197942; 1 more
- tcf7l2: (Adult, RNA in situ) PMID:25556858
- htr1ab: (Adult, RNA in situ) PMID:18839395
- zbtb18: (Adult, RNA in situ) PMID:26107416
- crhbp: (Larval:Day 5, RNA in situ) PMID:19366623; (Adult, RNA in situ) PMID:17436299; 1 more
- crhb: (Pharyngula:Prim-5, RNA in situ) PMID:17912740
- septin10: (Hatching:Long-pec, RNA in situ) PMID:39672481
- pax6a: (Hatching:Long-pec, RNA in situ) PMID:18485195
- sox11b: (Pharyngula:Prim-5, RNA in situ) PMID:10741422
- etv1: (Pharyngula:Prim-5, RNA in situ) PMID:16516559; (Larval:Day 4, RNA in situ) PMID:22728160
- myt1a: (Pharyngula:Prim-25, RNA in situ) PMID:38850245
- fzd5: (Segmentation:14-19 somites, RNA in situ) PMID:40401611; (Hatching:Long-pec, RNA in situ) PMID:40401611; 2 more
- setd5: (Adult, RNA in situ) PMID:36613611
- hif1al: (Adult, RNA in situ) PMID:25556858
- nes: (Hatching:Long-pec, RNA in situ) PMID:25948585
- prr12a: (Adult, RNA in situ) PMID:38674426
- ntn1b: (Pharyngula:Prim-5, RNA in situ) PMID:22956848
- tenm4: (Larval:Protruding-mouth, RNA in situ) PMID:30914911
- slitrk2: (Larval:Protruding-mouth, RNA in situ) PMID:24123428
- id4 (inhibitor of DNA binding 4): (Adult, RNA in situ) PMID:26107416
- septin3: (Adult, RNA in situ) PMID:28261064
- isl1a: (Hatching:Long-pec, RNA in situ) PMID:25137640
- adgrl3.1: (Larval:Day 6, RNA in situ) PMID:22508465
- glra2 (glycine receptor, alpha 2): (Pharyngula:Prim-5, RNA in situ) PMID:26370147
- sfrp1a: (Hatching:Long-pec, RNA in situ) PMID:16504595; (Pharyngula:Prim-5, RNA in situ) PMID:16504595
- grm5a: (Adult, RNA in situ) PMID:23047810
- sox11a: (Pharyngula:Prim-5, RNA in situ) PMID:10741422
- ldlrb: (Adult, RNA in situ) PMID:39551948
- st8sia2: (Adult, RNA in situ) PMID:18095350
- apoa1a: (Pharyngula:Prim-5, RNA in situ) PMID:27941970
- pcdh9 (protocadherin 9): (Pharyngula:Prim-5, RNA in situ) PMID:19616130
- adra2a: (Adult, immunohistochemistry) PMID:18300261
- id3: (Adult, RNA in situ) PMID:26107416
- gfra1b: (Adult, RNA in situ) PMID:20572899
- six3a: (Adult, RNA in situ) PMID:25556858
- grm8a: (Larval:Day 5, RNA in situ) PMID:23047810; (Adult, RNA in situ) PMID:35769333; 1 more
- mych: (Adult, RNA in situ) PMID:25556858
- septin5a: (Adult, RNA in situ) PMID:28261064
- ddc: (Larval:Day 4, RNA in situ) PMID:22728160
- lhx6a: (Larval:Protruding-mouth, RNA in situ) PMID:18181142; (Hatching:Long-pec, RNA in situ) PMID:18181142
- fosab: (Adult, RNA in situ) PMID:25145867
- nkx2-1: (Pharyngula:Prim-5, RNA in situ) PMID:29289755
- fgfrl1a: (Pharyngula:Prim-5, RNA in situ) PMID:17011755; (Hatching:Long-pec, RNA in situ) PMID:17011755
- prr12b: (Adult, RNA in situ) PMID:38674426
- fgfr4: (Pharyngula:Prim-5, RNA in situ) PMID:14516681
- kiss2: (Adult, immunohistochemistry) PMID:21325050
- prom1b: (Adult, RNA in situ) PMID:23723983
- cadm4: (Hatching:Long-pec, RNA in situ) PMID:18095341; (Adult, RNA in situ) PMID:18095341
- scg2a (secretogranin II a): (Adult, RNA in situ) PMID:29635430
- syn2a: (Larval:Protruding-mouth, RNA in situ) PMID:25239370
- auts2a (activator of transcription and developmental regulator AUTS2 a): (Juvenile:Days 30-44, RNA in situ) PMID:28626003
- pax6b: (Hatching:Long-pec, RNA in situ) PMID:18485195
- prom1a: (Adult, RNA in situ) PMID:23723983
- olig2: (Pharyngula:Prim-5, RNA in situ) PMID:25357195
- gmfb: (Adult, RNA in situ) PMID:29655639
- negr1: (Hatching:Long-pec, RNA in situ) PMID:38540422
- cry3a: (Larval:Day 5, RNA in situ) PMID:25601102
- dlx6a (distal-less homeobox 6a): (Hatching:Long-pec, RNA in situ) PMID:20658694
- kcnt1b (potassium sodium-activated channel subfamily T member 1b): (Hatching:Long-pec, RNA in situ) PMID:33728688; (Larval:Protruding-mouth, RNA in situ) PMID:33728688
- gabra3: (Larval:Day 4, RNA in situ) PMID:29702678
- emx2 (empty spiracles homeobox 2): (Pharyngula:Prim-5, RNA in situ) PMID:26663717
- slc2a3a: (Hatching:Long-pec, RNA in situ) PMID:31507372; (Pharyngula:Prim-5, RNA in situ) PMID:31507372; 2 more
- foxg1a: (Hatching:Long-pec, RNA in situ) PMID:38378191; (Pharyngula:Prim-5, RNA in situ) PMID:38378191
- prok2: (Adult, RNA in situ) PMID:20102264
- ar: (Adult, RNA in situ) PMID:25556858
- meis2a (Meis homeobox 2a): (Pharyngula:Prim-5, RNA in situ) PMID:11684652; (Segmentation:20-25 somites, RNA in situ) PMID:11684652
- fgfr3: (Adult, RNA in situ) PMID:18666124; (Larval:Days 21-29, RNA in situ) PMID:29630949; 1 more
- pafah1b1b: (Larval:Protruding-mouth, RNA in situ) PMID:19822223; (Larval:Day 5, RNA in situ) PMID:19822223
- ascl1a: (Adult, RNA in situ) PMID:21452233; (Pharyngula:Prim-5, RNA in situ) PMID:28448525
- grid2: (Adult, RNA in situ) PMID:17685489
- eomesa: (Hatching:Long-pec, RNA in situ) PMID:18181142; (Larval:Protruding-mouth, RNA in situ) PMID:18181142; 1 more
- cadm1a: (Adult, RNA in situ) PMID:18095341; (Hatching:Long-pec, RNA in situ) PMID:18095341
- prkcaa: (Larval:Protruding-mouth, RNA in situ) PMID:29341136; (Larval:Day 5, RNA in situ) PMID:29341136
- manf: (Adult, immunohistochemistry) PMID:22898306; (Adult, RNA in situ) PMID:22898306
- ntn1a: (Pharyngula:Prim-5, RNA in situ) PMID:22956848
- galr2a (galanin receptor 2a): (Larval:Protruding-mouth, RNA in situ) PMID:27315774
- foxp2: (Larval:Protruding-mouth, RNA in situ) PMID:34650032; (Adult, RNA in situ) PMID:16525940; 2 more
- hrh1: (Larval:Day 6, RNA in situ) PMID:21885652; (Larval:Day 5, RNA in situ) PMID:37474883; 3 more
- gad1a: (Hatching:Long-pec, RNA in situ) PMID:34650032; (Pharyngula:Prim-25, RNA in situ) PMID:35769333
- gad2: (Larval:Day 4, RNA in situ) PMID:24374659
- ppp3ca: (Larval:Protruding-mouth, RNA in situ) PMID:20652955
- zfhx3b: (Pharyngula:Prim-25, RNA in situ) PMID:38850245
- mir92b: (Adult, RNA in situ) PMID:17711588
- hes1: (Adult, RNA in situ) PMID:21452233
- pcna: (Adult, immunohistochemistry) PMID:17206614
- six3b: (Segmentation:14-19 somites, RNA in situ) PMID:29289755; (Segmentation:20-25 somites, RNA in situ) PMID:29289755; 1 more
- maoa: (Adult, RNA in situ) PMID:16917825
- lrrtm4l1: (Adult, RNA in situ) PMID:40183503
- gria4b: (Larval:Protruding-mouth, RNA in situ) PMID:18224707
- dre-mir-153a: (Larval:Day 5, RNA in situ) PMID:17711588
- pafah1b1a (platelet-activating factor acetylhydrolase 1b, regulatory subunit 1a): (Larval:Protruding-mouth, RNA in situ) PMID:19822223; (Larval:Day 5, RNA in situ) PMID:19822223
- arxa (aristaless related homeobox a): (Larval:Protruding-mouth, RNA in situ) PMID:26337422; (Hatching:Long-pec, RNA in situ) PMID:26337422
- slit2: (Pharyngula:Prim-5, RNA in situ) PMID:22956848
- kiss1rb: (Adult, RNA in situ) PMID:21325050
- dlx1a: (Hatching:Long-pec, RNA in situ) PMID:20658694
- her4.2: (Larval:Protruding-mouth, RNA in situ) PMID:21688347
- cadm3: (Hatching:Long-pec, RNA in situ) PMID:18095341; (Adult, RNA in situ) PMID:18095341
- nr4a2a: (Larval:Protruding-mouth, RNA in situ) PMID:18822380
- gria3b: (Hatching:Long-pec, RNA in situ) PMID:18224707
- dlx5a: (Adult, RT-PCR) PMID:32692463; (Hatching:Long-pec, RNA in situ) PMID:25520628; 2 more
- cyp19a1b: (Adult, immunohistochemistry) PMID:17206614; (Adult, immunohistochemistry) PMID:15803511; 3 more
- bsx: (Pharyngula:Prim-25, RNA in situ) PMID:29945867; (Pharyngula:Prim-15, RNA in situ) PMID:29945867; 4 more
- sox4a: (Adult, RNA in situ) PMID:25556858
- ldlra: (Adult, RNA in situ) PMID:39551948
- mchr1b: (Adult, RNA in situ) PMID:19827161
- wnt8b: (Hatching:Long-pec, RNA in situ) PMID:26713625; (Larval:Protruding-mouth, RNA in situ) PMID:26713625
- cnr1: (Pharyngula:Prim-5, RNA in situ) PMID:22700585
- foxj1b: (Adult, RNA in situ) PMID:34610312
- sdc3: (Segmentation:14-19 somites, RNA in situ) PMID:23434743; (Pharyngula:Prim-5, RNA in situ) PMID:23434743
- sox19b: (Pharyngula:Prim-25, RNA in situ) PMID:38850245
- caln2: (Larval:Day 4, RNA in situ) PMID:23341937; (Hatching:Long-pec, RNA in situ) PMID:23341937
- ppp3ccb (protein phosphatase 3, catalytic subunit, gamma isozyme, b): (Larval:Protruding-mouth, RNA in situ) PMID:20652955
- fgfr2: (Pharyngula:Prim-5, RNA in situ) PMID:14516681
- kcnt2b: (Larval:Protruding-mouth, RNA in situ) PMID:33728688; (Hatching:Long-pec, RNA in situ) PMID:33728688
- gria2b: (Hatching:Long-pec, RNA in situ) PMID:18224707
- spred2b: (Adult, RNA in situ) PMID:27427471
- gad1b: (Larval:Protruding-mouth, RNA in situ) PMID:18181142; (Larval:Protruding-mouth, RNA in situ) PMID:32197942; 12 more
- rxfp2l: (Larval:Protruding-mouth, RNA in situ) PMID:26173401
- syn1: (Larval:Protruding-mouth, RNA in situ) PMID:25239370
- sox21b: (Pharyngula:Prim-5, RNA in situ) PMID:21492149; (Segmentation:10-13 somites, RNA in situ) PMID:21492149
- dlx2a: (Pharyngula:Prim-5, RNA in situ) PMID:11566855; (Pharyngula:Prim-5, RNA in situ) PMID:19035353; 23 more
- her15.1 (hairy and enhancer of split-related 15, tandem duplicate 1): (Larval:Protruding-mouth, RNA in situ) PMID:21688347
- oprk1: (Adult, RNA in situ) PMID:16842913
- grm4: (Larval:Day 5, RNA in situ) PMID:23047810
- grm8b: (Adult, RNA in situ) PMID:35769333; (Larval:Day 5, RNA in situ) PMID:23047810
- nos1: (Adult, RNA in situ) PMID:28951000
- gria4a: (Larval:Protruding-mouth, RNA in situ) PMID:18224707
- pcdh17: (Pharyngula:Prim-5, RNA in situ) PMID:19616130; (Pharyngula:Prim-15, RNA in situ) PMID:19616130
- hes4 (hes family bHLH transcription factor 4): (Adult, RNA in situ) PMID:21452233
- otpb: (Segmentation:20-25 somites, RNA in situ) PMID:17180684
- spon1b: (Adult, RNA in situ) PMID:22768035
- meis1b: (Adult, RNA in situ) PMID:25556858
- adgrl3.2: (Larval:Day 6, RNA in situ) PMID:22508465
- sfrp5: (Pharyngula:Prim-15, RNA in situ) PMID:16504595; (Hatching:Long-pec, RNA in situ) PMID:16504595
- gria1a: (Hatching:Long-pec, RNA in situ) PMID:18224707
- vwc2: (Pharyngula:Prim-25, RNA in situ) PMID:28448525; (Hatching:Long-pec, RNA in situ) PMID:28448525
- dlx2b: (Hatching:Long-pec, RNA in situ) PMID:20658694
- slitrk3b: (Larval:Protruding-mouth, RNA in situ) PMID:24123428
- hcrtr2: (Adult, RNA in situ) PMID:17941721
- slc6a3: (Larval:Day 4, RNA in situ) PMID:22728160
- slit3: (Pharyngula:Prim-5, RNA in situ) PMID:22956848
- npy (neuropeptide Y): (Larval:Day 5, RNA in situ) PMID:29329911; (Hatching:Long-pec, RNA in situ) PMID:29329911
- th: (Larval:Day 6, immunohistochemistry) PMID:22879998; (Larval:Day 5, immunohistochemistry) PMID:20017210; 3 more
- dre-mir-222: (Larval:Day 5, RNA in situ) PMID:17711588
- gnrh3: (Larval:Days 14-20, RNA in situ) PMID:17036230; (Adult, immunohistochemistry) PMID:28430864; 3 more
- lhx8a: (Adult, RNA in situ) PMID:25556858; (Hatching:Long-pec, RNA in situ) PMID:18181142; 1 more
- cadm1b: (Hatching:Long-pec, RNA in situ) PMID:18095341; (Adult, RNA in situ) PMID:18095341
- id1: (Adult, RNA in situ) PMID:26107416
- borcs8: (Larval:Protruding-mouth, RNA in situ) PMID:20652955
- nxph1: (Pharyngula:Prim-25, RNA in situ) PMID:23880144; (Pharyngula:Prim-5, RNA in situ) PMID:23880144
- septin5b: (Adult, RNA in situ) PMID:28261064
- scrt2 (scratch family zinc finger 2): (Adult, RNA in situ) PMID:25556858
- tbr1b: (Larval:Day 4, RNA in situ) PMID:11118891
- elavl3: (Adult, immunohistochemistry) PMID:17206614
- pcsk9: (Adult, RNA in situ) PMID:39551948
- fgfr1a: (Adult, RNA in situ) PMID:18666124
- grm5b: (Adult, RNA in situ) PMID:23047810
- gfod2 (Gfo/Idh/MocA-like oxidoreductase domain containing 2): (Adult, RNA in situ) PMID:32197942
- creb1a: (Adult, immunohistochemistry) PMID:17531969
- nr4a1 (nuclear receptor subfamily 4, group A, member 1): (Larval:Protruding-mouth, RNA in situ) PMID:18822380
- pcdh19: (Segmentation:14-19 somites, RNA in situ) PMID:19757381
- sox1a: (Pharyngula:Prim-5, RNA in situ) PMID:30760481
- cadm2a: (Hatching:Long-pec, RNA in situ) PMID:18095341; (Adult, RNA in situ) PMID:18095341
- cadm2b (cell adhesion molecule 2b): (Adult, RNA in situ) PMID:18095341; (Hatching:Long-pec, RNA in situ) PMID:18095341
- msi1b: (Adult, RNA in situ) PMID:23723983
- nr4a2b: (Larval:Protruding-mouth, RNA in situ) PMID:18822380; (Segmentation:14-19 somites, RNA in situ) PMID:18822380

Further genes annotated to more specific terms (65):
adipor1a, adipor1b, adipor2, angpt1, anos1a, anos1b, auts2b, bcl6aa, bpifcl, calb2b, cyp11a1.1, cyp11a1.2, cyp11c1, cyp17a1, cyp17a2, cyp21a2, dacha, dre-mir-221, ednraa, fbrsl1, fdx1, fdx1b, grm1b, hcrt, hrh3,
hsd11b2, hsd3b1, hsd3b2, htr1d, kcnk10a, kiss1ra, letm1, mdka, mdkb, mt2, mtbl, myclb, nlgn1, nlgn2a, nlgn2b, nlgn4xa, nlgn4xb, opn5, pcp4a, pgr, pmch, pou3f1, pou3f3b, prdm12b, prdm16,
prl2, rbfox1, rxfp3.2b, six6a, sox2, sub1a, tac1, tac3a, tafa2, ucp2, vax1, zic2a, zic5, zic6, znf536
